Organism: Homo sapiens
Source: Human Phenotype Ontology gene annotations

Genes with this phenotype in their diseases (4):
- CHST6 (carbohydrate sulfotransferase 6): Macular corneal dystrophy (ORPHA:98969, very frequent)
- CTNS (cystinosin, lysosomal cystine transporter): Ocular cystinosis (ORPHA:411641, very frequent); nephropathic cystinosis (OMIM:219800, 187/187); juvenile nephropathic cystinosis (OMIM:219900, 2/2); 3 more
- CYP4V2 (cytochrome P450 family 4 subfamily V member 2): Bietti crystalline dystrophy (ORPHA:41751, frequent); Bietti crystalline corneoretinal dystrophy (OMIM:210370, 8/11)
- TGFBI (transforming growth factor beta induced): Granular corneal dystrophy type I (ORPHA:98962, very frequent); Granular corneal dystrophy type II (ORPHA:98963, very frequent)

Phenotype: Corneal crystals
Refractile, glittering, or needle-shaped particles said to resemble crystals and located within the corneal epithelium and/or stroma, visible on slit-lamp examination, resulting from the focal accumulation of lipid, protein, or other metabolic material.
Identifier: HP:0000531
Synonyms: Corneal deposits
Parent terms: is a Opacification of the corneal stroma
